CPD
Homo sapiens, miEAA, NPInter mature

microRNAs (125):
hsa-miR-3192-5p, hsa-miR-497-3p, hsa-miR-320b, hsa-miR-487a-3p, hsa-miR-3148, hsa-miR-200b-3p, hsa-miR-548m, hsa-miR-146b-3p, hsa-miR-424-3p, hsa-miR-302a-3p, hsa-miR-26a-2-3p, hsa-miR-186-3p, hsa-miR-32-3p, hsa-miR-493-3p, hsa-miR-548c-3p, hsa-miR-577, hsa-miR-141-3p, hsa-miR-133a-3p, hsa-miR-1299, hsa-miR-485-3p, hsa-miR-517-5p, hsa-miR-582-3p, hsa-miR-520a-3p, hsa-miR-338-3p, hsa-miR-451a,
hsa-miR-4255, hsa-miR-4303, hsa-miR-146a-3p, hsa-miR-522-3p, hsa-miR-590-3p, hsa-miR-548e-3p, hsa-miR-3147, hsa-miR-484, hsa-miR-1278, hsa-miR-675-3p, hsa-miR-330-3p, hsa-miR-512-3p, hsa-miR-373-3p, hsa-miR-409-3p, hsa-miR-200a-3p, hsa-miR-2054, hsa-miR-4262, hsa-miR-610, hsa-miR-605-5p, hsa-miR-320c, hsa-miR-362-3p, hsa-miR-1253, hsa-miR-602, hsa-miR-548f-3p, hsa-miR-6838-5p,
hsa-miR-188-3p, hsa-miR-154-3p, hsa-miR-196b-3p, hsa-miR-520d-3p, hsa-miR-19a-3p, hsa-miR-607, hsa-miR-9-3p, hsa-miR-609, hsa-miR-1972, hsa-miR-629-3p, hsa-miR-320d, hsa-miR-767-3p, hsa-miR-525-3p, hsa-miR-548t-5p, hsa-miR-19b-1-5p, hsa-miR-372-3p, hsa-miR-15b-3p, hsa-miR-29a-3p, hsa-miR-195-3p, hsa-miR-340-3p, hsa-miR-421, hsa-miR-135b-3p, hsa-miR-196a-3p, hsa-miR-545-3p, hsa-miR-30c-1-3p,
hsa-miR-641, hsa-miR-93-3p, hsa-miR-466, hsa-miR-320a-3p, hsa-miR-516a-3p, hsa-miR-181c-3p, hsa-miR-4291, hsa-miR-1537-3p, hsa-miR-548a-3p, hsa-miR-133b, hsa-miR-1276, hsa-miR-1301-3p, hsa-miR-26b-3p, hsa-miR-877-3p, hsa-miR-15a-3p, hsa-miR-543, hsa-miR-224-3p, hsa-miR-657, hsa-miR-891b, hsa-miR-3185, hsa-miR-16-1-3p, hsa-miR-1297, hsa-miR-150-3p, hsa-miR-943, hsa-miR-378a-3p,
hsa-miR-30c-2-3p, hsa-miR-23a-3p, hsa-miR-181d-5p, hsa-miR-302d-3p, hsa-miR-143-3p, hsa-miR-551b-3p, hsa-miR-4429, hsa-miR-608, hsa-miR-181b-5p, hsa-miR-3182, hsa-miR-3137, hsa-miR-616-3p, hsa-miR-513a-3p, hsa-miR-181a-3p, hsa-miR-890, hsa-miR-518c-3p, hsa-miR-524-3p, hsa-miR-16-2-3p, hsa-miR-532-3p, hsa-miR-302b-3p, hsa-miR-4282, hsa-miR-640, hsa-miR-135a-5p, hsa-miR-302c-3p, hsa-miR-23b-3p
